Organism: Homo sapiens
Source: miEAA, miRPathDB GO Molecular function mature

microRNAs (1):
hsa-miR-197-3p

microRNA set: telomerase RNA reverse transcriptase activity
